SIX3 (SIX homeobox 3)
Homo sapiens, ChEA3 tissue library, brain

Content: genes co-expressed with the factor in samples of this tissue

Co-expressed genes (300):
RP11-665E10.3, CTA-85E5.7, RP5-905H7.4, RP11-567B20.1, MSR1, RP11-397K18.1, MRPS36P2, AC004062.2, AC092566.1, RP11-20E23.1, RP11-1042B17.4, RBMY2UP, OR5AP1P, RPL12P46, YPEL5P1, RP4-630C24.1, CTA-21C21.1, AC114755.2, XXBAC-BPG13B8.11, DUSP21, SMCO4P1, CYP2C59P, RP11-196I18.2, RP11-167H9.1, LIPH,
OR5H14, TRBV8-1, LL22NC03-84E4.13, AC053503.2, LCN1P2, TRAV8-7, RP11-326A19.2, NDUFB2P1, RP11-575M4.1, MTND2P25, RP11-359P14.3, RP11-539E17.3, IGHVII-78-1, SSX14P, RP11-467L19.6, RP11-467N20.11, AP000350.7, RP6-166C19.22, USP9YP17, IGLC4, SLC25A1P2, CTD-2206N4.1, FAM166AP10, DEFB130A, RP11-1236K1.1,
AC006022.4, AC009237.13, AC007967.4, CSN1S2AP, NUP210P2, AC138472.4, CT476828.1, CT476828.10, CT476828.12, CT476828.13, CT476828.14, CT476828.16, CT476828.17, CT476828.18, CT476828.19, CT476828.2, CT476828.23, CT476828.24, CT476828.25, CT476828.3, CT476828.4, CT476828.6, CT476828.9, KRTAP1-4, RP11-17E15.1,
LA16C-60G3.5, RFPL4AP7, RP5-901A4.5, RP11-564H18.1, RP5-1021I20.7, RPL7AP13, CTHRC1P1, RP6-166C19.17, RP6-166C19.20, IGHJ1P, AC005042.1, AC006499.9, AC008622.1, AC010518.2, AC011380.1, AC012363.1, AC016734.1, AC022210.1, AC026449.1, AC055866.1, AC063956.1, AC063956.2, AC069499.1, AC073130.2, AC098784.1,
AC104581.1, AC105009.1, AL135842.1, AL138751.1, AL158839.1, AL162426.1, AL356135.1, AP001888.1, CH17-184J24.5, CR759815.1, CR847794.1, CT476828.15, CT476828.7, CT476828.8, GU182339.12, GU182339.6, GU182343.5, GU182347.12, GU182352.6, GU182354.3, GU182354.5, GU182358.3, IGHD1-1, IGHD1-14, IGHD1-20,
IGHD1-26, IGHD1-7, IGHD1OR15-1A, IGHD1OR15-1B, IGHD2-15, IGHD2-2, IGHD2-21, IGHD2-8, IGHD3-16, IGHD3-22, IGHD3-3, IGHD3-9, IGHD4-11, IGHD4-17, IGHD4-23, IGHD4-4, IGHD4OR15-4A, IGHD4OR15-4B, IGHD5-12, IGHD5-18, IGHD5-24, IGHD5-5, IGHD5OR15-5A, IGHD5OR15-5B, IGHD6-13,
IGHD6-19, IGHD6-25, IGHD6-6, IGHD7-27, IGHVIII-22-2, MICG, NMTRS-TGA3-1, RP1-66C13.2, RP11-145M9.2, RP11-157B13.10, RP11-324E6.8, RP11-467N20.8, RP4-655C5.7, RP6-166C19.18, RP6-166C19.23, TEX28P1, TEX28P2, TRBD1, TRDD1, TRDD2, TRDD3, USP9YP24, VN1R105P, WI2-1043J20.1, XXBAC-BCX105G6.11,
ZNF736P12Y, IGLV3-30, GU182353.5, GU182355.5, IGHD2OR15-2A, IGHD2OR15-2B, GU182360.3, RP11-1437A8.2, ELOCP12, ELOCP6, RP11-395E19.5, RP11-586K12.7, KRT18P53, IGKV2-36, AL049872.1, AC018902.1, CH17-184J24.3, CH17-184J24.4, CH17-220P3.1, CH17-220P3.2, CH17-220P3.3, TSPY16P, REXO1L9P, RP11-453N3.7, AC007322.5,
CTD-3216D2.4, TSPY18P, TSPY19P, LL22NC03-102D1.16, RP11-552E4.4, TRBJ2-1, FABP5P13, MTND1P1, RP11-651H2.1, RP11-468N14.3, TSPY21P, ELOCP35, IGHVII-67-1, CT47A6, RP11-163I18.2, IGLJ4, RP11-434J24.3, RP1-43O17.2, IGKV2D-36, AC009121.1, ZYXP1, IGHVIII-26-1, RP11-744J10.2, CTD-2526L21.2, RP11-147B8.3,
IGHV1-14, AC010518.3, RP1-249C1.1, IGHV3-65, IGHVIII-67-3, USP9YP20, AF196972.10, RP3-433G13.1, RP11-790L1.3, AC078974.2, RP4-555N2.4, KRTAP9-10P, OR4R2P, RP11-56L13.6, HSFY7P, HSFY8P, RP11-373F14.1, IGHJ2P, LCE3B, MTND2P3, RP11-726G23.6, MTND3P24, PLCE1P1, KRTAP12-4, RP11-736K12.1,
IGKV2-4, AC003958.6, RP11-31A23.1, RP11-429G17.2, IGHVII-65-1, IGHV1OR16-2, RP11-390C19.1, RP11-443C10.3, RP11-413N13.1, DUX4L31, IGHV1-68, RP11-586K12.5, RPS29P13, USP9YP33, RP11-373D7.1, KRTAP9-11P, RP11-417P24.1, ZNF736P4Y, RP11-726G23.3, RP11-510N19.3, SPRR2C, RP11-432M8.4, RP11-448N11.3, HSFY6P, GS1-388B5.8,
RP11-32B5.4, MRPS17P5, IGKV1OR2-11, IGKV1OR2-9, RP11-485B17.3, RP11-536C10.2, RP11-27G13.5, GU182338.2, AC010655.1, AC007967.2, RPL37P21, CDY2B, RP11-408E5.8, DUX4L1, DUX4L2, DUX4L3, DUX4L5, DUX4L6, IGHJ3P, ELOCP13, RP11-44F21.4, MTND3P20, IGKV3D-31, AC006070.12, RP11-468N14.8
